# PMC6022559 F6

Organism: Homo sapiens
Source: Enrichr library PFOCR Pathways 2023
Set type: genes read from a pathway figure of a published paper
Resource: https://pfocr.wikipathways.org/

Genes (25):
ABL1, ACVR1B, AKT1, CARD11, CDH1, EGFR, ERBB2, IBSP, INPPL1, JAK2, KRAS, LUM, MET, MSH6, MYC, MYCN, NOTCH4, PER1, PIK3CA, PLCB1, PTK2, PTPRM, SPOP, TLN1, TP53

Study: PMC6022559
